TTK (TTK protein kinase)
Homo sapiens, KEA3, PhosphoNetworks.rawKSI library

Content: substrates found on protein microarrays (PhosphoNetworks)

Substrates (225):
ACAP2 ACSS2 AK2 ARAP1 ARID3A ASAP2 ASCC1 ASPSCR1 BATF BCL3 C19orf25 C1orf94 CAMKK1 CARHSP1 CAT CENPS CHGB CHMP3 CKM CNOT6 CRIP1 CRIP2 CSDC2 CSDE1 CSRP1
CSRP2 CSRP3 CTTN DDX39A DNMT3A DPPA2 DUT DYNC1I1 EEF1B2 EIF2B5 EIF2S1 EIF4A2 EIF4A3 EIF4B EIF4ENIF1 EIF4H ERCC6L ETF1 EXOSC3 EZH1 FHL1 FHL2 FIP1L1 GAPDH GATA3
GLRX2 GPBP1 GPBP1L1 GRHPR GSN GSPT1 GTF2IRD2 HHAT HIRIP3 HLCS HMGN3 HNRNPAB HNRNPK IARS2 IL17B IRF5 IRF6 KAT5 KCNIP1 KCNIP2 KCNIP4 KHDC4 KHDRBS1 KHDRBS2 KHDRBS3
KHNYN LAS1L LIG1 LINC00471 LRRFIP1 LZTS3 MAGEB6 MATR3 MBNL3 MDM2 MDM4 MEF2A MEIS3 MEOX1 METTL3 MLX MORN1 MPP1 MRE11 MSN MYL12B MYRF NANOS1 NCBP2 NECAB1
NFATC4 NIPBL NOC2L NOL7 NRIP2 NSUN5 NUCLEOLIN NUDT3 NUP107 ODC1 OLIG3 PAGE4 PAXBP1 PGAM2 PIK3C3 PIR PITX1 PKNOX1 PLEKHA4 POGK POLD4 POLE3 POLR1C POLR2K POP7
POU6F1 PPIE PPP1R13L PRKAR1A PSMA6 PSMC3 R3HDM2 RAB14 RABL3 RAP1A RBBP5 RBBP8 RBM17 RBM46 RBPJ RECQL RNASEH2C RNF114 RNF2 RNH1 RPL22 RUVBL1 RUVBL2 SAFB2 SARS1
SERBP1 SF1 SLC4A1AP SLX4 SMAD4 SMARCC1 SMARCC2 SMPX SND1 SNRNP70 SNRPE SNUPN SOD1 SOX5 SP100 SPAG7 SRA1 SRRM3 SRSF2 SRXN1 SSBP4 SSX2 SSX3 SSX4 STIP1
STK4 STN1 SUB1 SUMO1 SUMO4 TAF7 TAGLN2 TCEAL6 TCF3 TERF1 TERF2IP THOC1 THUMPD1 TIMM8A TINF2 TPI1 TRIM24 TRIM28 TRIM36 TRIP10 TRIP6 TRMO TSC22D4 UBE2A UBE2B
URI1 UROS UTP18 VHL WWP1 XPO1 XRCC1 XRCC4 YBX3 ZBTB4 ZC3H7A ZCCHC14 ZCCHC8 ZCRB1 ZFP36 ZFYVE1 ZHX1 ZMYM3 ZNF207 ZNF410 ZNF428 ZNF765 ZNF784 ZNF830 ZYX
